Organism: Homo sapiens
Source: Rat Genome Database disease ontology annotations
Evidence codes: IAGP association of genotype and phenotype

Genes annotated directly (1):
- NGLY1 (N-glycanase 1): IAGP from ClinVar; IAGP from ClinVar PMID:16199547; IAGP from ClinVar PMID:17576681; 6 more

Further genes annotated to more specific terms (1):
- MAN2C1 (mannosidase alpha class 2C member 1)

Disease: congenital disorder of deglycosylation
A carbohydrate metabolic disorder that is charactized mutations resulting in malfunction impacting the addition of glycans to proteins.
Identifier: DOID:0060991
Synonyms: congenital disorders of deglycosylation
Parent terms: is a carbohydrate metabolic disorder
Child terms with annotated genes: congenital disorder of deglycosylation 1 (1); congenital disorder of deglycosylation 2 (1)
